Organism: Homo sapiens
Source: DSigDB
Evidence: approved drug, ChEMBL activity

Targets (2):
- SENP8 (SUMO peptidase family member, NEDD8 specific): IC50 18200.0 nM; IC50 7100.0 nM
- SLC5A7 (solute carrier family 5 member 7): IC50 1699.42 nM; IC50 1825.63 nM

Compound: ALOSETRON HYDROCHLORIDE
